# abnormality of glutamine family amino acid metabolism

Organism: Homo sapiens
Source: Harmonizome dataset HPO Gene-Disease Associations
Set type: phenotype
Association: gene-phenotype associations by mapping disease genes to disease phenotypes
Measurement: association by data aggregation

An abnormality of a glutamine family amino acid metabolic process. (Human Phenotype Ontology, HP_0010902)

Genes (15):
ALDH4A1, ASL, ASS1, CPS1, OTC, PLOD2, PRODH, SLC36A2, SLC3A1, SLC6A19, SLC6A20, SLC7A9, SQSTM1, TNFRSF11A, TNFRSF11B

Link: http://compbio.charite.de/hpoweb/showterm?id=HP:0010902
